PPIP5K2
Homo sapiens, Harmonizome dataset Pathway Commons Protein-Protein Interactions

diphosphoinositol pentakisphosphate kinase 2. Inositol phosphates (IPs) and diphosphoinositol phosphates (PP-IPs), also known as inositol pyrophosphates, act as cell signaling molecules. HISPPD1 has both IP6 kinase (EC 2.7.4.21) and PP-IP5 (also called IP7) kinase (EC 2.7.4.24) activities that produce the high-energy pyrophosphates PP-IP5 and PP2-IP4 (also called IP8), respectively (Fridy et al., 2007 [PubMed 17690096]).[supplied by OMIM, Mar 2008] (NCBI Entrez Gene Database, 23262)

Link: http://www.ncbi.nlm.nih.gov/gene/23262
Set type: interacting protein
Association: protein-protein associations from low-throughput or high-throughput protein-protein interaction data
Measurement: association by data aggregation

Genes (319):
ABCA1, ABCA9, ABCB1, ABRA, ACACA, ACACB, ACTC1, ADAMTS20, ADNP, AGK, AGPAT1, AHNAK, AHNAK2, AIFM2, AJAP1, ALPK3, ANLN, AP4B1, ARFGAP1, ARG1, ARID4B, ARID5B, ATM, ATP5F1C, ATP5PO,
ATP6V1D, BAHCC1, BICRA, BPTF, BRD10, BRWD1, BUB1, C4A, CACNA1G, CALCOCO2, CALD1, CAVIN3, CBFB, CCM2L, CDC26, CDC42EP1, CDK5RAP2, CDV3, CENPV, CEP170, CEP55, CFAP91, CFL1, CHAF1B, CKAP4,
CLEC11A, CLSTN1, CNOT11, CNOT4, CNTN5, CPSF2, CROCC, CSF1, CSMD2, CTBP1, CTR9, CYBA, CYP2U1, DACT1, DDX24, DDX47, DDX51, DENND3, DENND6B, DHX58, DIP2B, DIRAS2, DNAH8, DNAJB12, DPM1,
DUSP15, DYNC1LI1, DYNLRB1, EHHADH, ELFN1, EP400, EPC1, ERBIN, ERP44, ETV3, ETV6, EXOSC1, FAF2, FAM117B, FANCM, FASTKD1, FERMT3, FLNA, FN1, FOSL2, FOXC2, FRMD6, FRMPD4, FZD10, FZR1,
GABRR1, GEMIN5, GFPT1, GPR158, GSK3B, GTF3C4, H1-1, H2AC4, H2AZ1, H2BC14, H3-3A, HADHB, HCFC2, HIRA, HK1, HNF4A, HNRNPC, HOXA10, HOXB5, HSD17B4, HSPB1, IGF2BP2, IL16, IL1B, IMMT,
INSM1, ITGAL, JUN, KALRN, KANK2, KARS1, KCNG3, KIAA0319, KIF12, KIF20B, KLF10, KMT2A, LBX2, LCN12, LGALS1, LGALS7B, LIMS1, LOX, LRP1B, LUZP1, MAGEB10, MAGI1, MAP1A, MAP3K1, MAP3K5,
MAP3K7, MAP7D1, MAST4, MATN4, MAX, MCF2L2, MCM4, MCTP2, MED12L, MFHAS1, MIB1, MIDEAS, MRGBP, MRPL14, MRTFA, MTRF1, MUC3A, MUC5AC, MYC, MYO18A, MYO1D, NAIP, NAV3, NCOR1, NCOR2,
NFIL3, NOMO2, NPC1L1, NPR1, NPTX2, NRDC, NUP98, OBSCN, OPHN1, OTUD4, PADI2, PALD1, PCBP2, PDHA2, PDLIM4, PDS5B, PFDN2, PGD, PHF20, PHF6, PITX2, PKM, PLA2G4A, PLEKHH1, PLOD2,
PML, POLG, POLR3A, POP4, PPA2, PPP2R3B, PREX2, PRG4, PRKAR1B, PRR11, PRRC2A, PSMA3, PSMC1, PSMD2, PTBP1, QPCTL, RAB11FIP5, RAD50, RAG1, RALGAPA1, RBFA, RBFOX2, RBM10, RBM39, RFX7,
RIMS2, RPL26L1, RPP30, RPRD2, RPS16, RPS2, RPS21, RPS27L, RRM1, RRP1B, RUNX1, RUNX2, SACS, SAMD9L, SBNO2, SDF4, SDHA, SEC11C, SERPINH1, SETX, SGO2, SH3RF1, SHANK2, SHE, SIPA1L3,
SLC25A10, SMARCA5, SMC6, SMTN, SMYD4, SNRPD2, SNRPF, SNX19, SPATA31H1, SQOR, ST6GALNAC6, SUCLG1, SUCLG2, SUMO1, SYNE1, TAF2, TBL2, TDG, TENM2, TEX2, THOC7, TMEM131L, TMPRSS11A, TNFRSF18, TNPO1,
TNR, TNS2, TPH1, TPP1, TRABD2A, TRAK1, TRAP1, TRPM1, TRRAP, TUBA4A, TUBB3, TUBB6, TUFM, TXN, UBA1, UBA52, UBC, UBTF, UQCRFS1, USP10, USP36, USP48, VAC14, WDFY3, WDR6,
WDR74, WIPF1, XKRX, XYLT1, YAF2, ZBTB18, ZBTB40, ZBTB8B, ZC3H15, ZC3H18, ZC3H7B, ZFHX3, ZNF106, ZNF354B, ZNF541, ZNF586, ZNF703, ZNF740, ZZEF1
